Organism: Danio rerio
Source: Gene Ontology annotations
Aspect: biological process
Evidence codes: IEA electronic annotation; ISS sequence or structural similarity

Genes annotated directly (2):
- tp53bp1 (tumor protein p53 binding protein, 1): involved in, IEA
- kmt5b (lysine methyltransferase 5B): involved in, ISS

GO term: positive regulation of isotype switching
Any process that activates or increases the frequency, rate or extent of isotype switching.
Identifier: GO:0045830
Synonyms: positive regulation of class switch recombination; positive regulation of class switching; positive regulation of isotype switch recombination; up regulation of isotype switching; up-regulation of isotype switching; upregulation of isotype switching
Parent terms: is a positive regulation of immunoglobulin production; is a positive regulation of immunoglobulin mediated immune response; is a regulation of isotype switching; is a positive regulation of DNA recombination; is a positive regulation of B cell activation; is a positive regulation of developmental process
Regulates: positively regulates isotype switching
